Organism: Canis lupus familiaris
Source: Gene Ontology annotations
Aspect: molecular function
Evidence codes: IBA biological aspect of ancestor; IEA electronic annotation; ISS sequence or structural similarity

Genes annotated directly (2):
- ARSK: enables, IEA; ISS; IBA
- ARSG: enables, IEA; IBA; ISS

Genes annotated directly: enables, IEA (4):
ARSA STS SULF1 SULF2

Genes annotated directly: enables, IBA; IEA (4):
- ARSF
- ARSH
- GALNS (galactosamine (N-acetyl)-6-sulfatase)
- ARSD

GO term: arylsulfatase activity
Catalysis of the reaction: a phenol sulfate + H2O = a phenol + sulfate.
Identifier: GO:0004065
Synonyms: arylsulphatase activity
Parent terms: is a sulfuric ester hydrolase activity
